7-dehydrocholesterol reductase activity
Danio rerio, Gene Ontology annotations

Catalysis of the reaction: cholesterol + NADP+ = 7-dehydrocholesterol + H+ + NADPH.

Identifier: GO:0047598
Parent terms: is a oxidoreductase activity, acting on the CH-CH group of donors, NAD or NADP as acceptor
Aspect: molecular function
Evidence codes: IBA biological aspect of ancestor; IEA electronic annotation

Genes annotated directly (1):
- dhcr7 (7-dehydrocholesterol reductase): enables, IEA; IBA
